Gene set: actin filament bundle assembly (GO:0051017)
Species: Caenorhabditis elegans
Database: WormEnrichr library GO Biological Process 2018
Set type: genes annotated to a Gene Ontology biological process

Genes (11):
- syg-1 (Ig-like domain-containing protein;Synaptogenesis protein syg-1)
- rho-1 (Ras-like GTP-binding protein rhoA)
- ipla-3 (Phospholipase A(2);phospholipase A2)
- ani-1 (Anillin-like protein 1)
- frg-1 (Protein FRG1 homolog)
- unc-87 (Protein unc-87)
- ipla-2 (Intracellular phospholipase A2)
- eps-8 (SAM domain-containing protein;SH3 domain-containing protein)
- add-1 (Adducin-related protein 1;Class II aldolase/adducin N-terminal domain-containing protein)
- plst-1 (Calponin-homology (CH) domain-containing protein)
- add-2 (Adducin-related protein 2;Class II aldolase/adducin N-terminal domain-containing protein)
